Gene set: distal arthrogryposis
Species: Homo sapiens
Database: Harmonizome dataset DISEASES Text-mining Gene-Disease Association Evidence Scores
Description: A muscle tissue disease characterized by congenital joint contractures of hand and feet. (Human Disease Ontology, DOID_0050646)
Set type: disease
Association: gene-disease associations from automated text-mining of biomedical literature
Measurement: association by text-mining

Genes (79):
- TNNI2 (troponin I2, fast skeletal type)
- MYH3 (myosin heavy chain 3)
- TNNT3 (troponin T3, fast skeletal type)
- TPM2 (tropomyosin 2)
- MYH8 (myosin heavy chain 8)
- ECEL1 (endothelin converting enzyme like 1)
- TNNC2 (troponin C2, fast skeletal type)
- TMEM106C (transmembrane protein 106C)
- PFDN4 (prefoldin subunit 4)
- OR1J2 (olfactory receptor family 1 subfamily J member 2)
- MYBPC1 (myosin binding protein C1)
- FERRY3 (FERRY endosomal RAB5 effector complex subunit 3)
- MYH2 (myosin heavy chain 2)
- ZC4H2 (zinc finger C4H2-type containing)
- TPM1 (tropomyosin 1)
- CHRNG (cholinergic receptor nicotinic gamma subunit)
- OR1E1 (olfactory receptor family 1 subfamily E member 1)
- FBN2 (fibrillin 2)
- CPNE8 (copine 8)
- ZNF346 (zinc finger protein 346)
- CFL2 (cofilin 2)
- TUBA8 (tubulin alpha 8)
- VPS33B (VPS33B late endosome and lysosome associated)
- TPM3 (tropomyosin 3)
- MYBPC2 (myosin binding protein C2)
- GDF11 (growth differentiation factor 11)
- TNNI1 (troponin I1, slow skeletal type)
- TNNT1 (troponin T1, slow skeletal type)
- RAPSN (receptor associated protein of the synapse)
- MYBPC3 (myosin binding protein C3)
- MYH6 (myosin heavy chain 6)
- DDX11L8 (DEAD/H-box helicase 11 like 8 (pseudogene))
- DDX11 (DEAD/H-box helicase 11)
- PRICKLE1 (prickle planar cell polarity protein 1)
- NEB (nebulin)
- CNTNAP1 (contactin associated protein 1)
- MYH1 (myosin heavy chain 1)
- HOXC8 (homeobox C8)
- ROBO3 (roundabout guidance receptor 3)
- CHN1 (chimerin 1)
- USP18 (ubiquitin specific peptidase 18)
- PHOX2A (paired like homeobox 2A)
- ADCY6 (adenylate cyclase 6)
- ACTA1 (actin alpha 1, skeletal muscle)
- FKTN (fukutin)
- HIF3A (hypoxia inducible factor 3 subunit alpha)
- FABP5 (fatty acid binding protein 5)
- FLAD1 (flavin adenine dinucleotide synthetase 1)
- KIF21A (kinesin family member 21A)
- CACNA1C (calcium voltage-gated channel subunit alpha1 C)
- TNNT2 (troponin T2, cardiac type)
- EED (embryonic ectoderm development)
- MUSK (muscle associated receptor tyrosine kinase)
- SYNE1 (spectrin repeat containing nuclear envelope protein 1)
- HOXA1 (homeobox A1)
- NR4A1 (nuclear receptor subfamily 4 group A member 1)
- HEY1 (hes related family bHLH transcription factor with YRPW motif 1)
- KCNA1 (potassium voltage-gated channel subfamily A member 1)
- NAIP (NLR family apoptosis inhibitory protein)
- CHRNA4 (cholinergic receptor nicotinic alpha 4 subunit)
- LGI1 (leucine rich glioma inactivated 1)
- SALL4 (spalt like transcription factor 4)
- IGHV3-9 (immunoglobulin heavy variable 3-9)
- NCOA1 (nuclear receptor coactivator 1)
- APRT (adenine phosphoribosyltransferase)
- FABP4 (fatty acid binding protein 4)
- SOX10 (SRY-box transcription factor 10)
- SCN8A (sodium voltage-gated channel alpha subunit 8)
- RNASE2 (ribonuclease A family member 2)
- TGFB3 (transforming growth factor beta 3)
- MUC6 (mucin 6, oligomeric mucus/gel-forming (gene/pseudogene))
- SLC5A8 (solute carrier family 5 member 8)
- COL2A1 (collagen type II alpha 1 chain)
- MC1R (melanocortin 1 receptor)
- PRKAR1A (protein kinase cAMP-dependent type I regulatory subunit alpha)
- LAMA2 (laminin subunit alpha 2)
- PHB2 (prohibitin 2)
- EDNRB (endothelin receptor type B)
- FBN1 (fibrillin 1)
